Organism: Homo sapiens
Source: Harmonizome dataset DisGeNET Gene-Disease Associations
Set type: disease
Association: gene-disease associations curated from genetic association studies
Measurement: genetic association by data aggregation from genome-wide association and other genetic association studies

Genes (655):
CYBB, DMP1, GSTA1, GEM, FLT1, PTGS2, LHCGR, GRAMD2B, ALOX5, PLCL1, MBL2, MTR, CCR5, RAC1, CCR2, GSN, B2M, EDN3, NFE2L2, IL1RN, LCAT, ADRB2, SIRT6, ADM, GRHPR,
ESR1, FAN1, CYP24A1, ST8SIA4, APOL3, APRT, NEK8, TFPI2, BCL2, SARNP, PPARG, IL18, ACP5, ALB, CD24, GLP1R, VCAM1, FGF2, BMP7, NPHS2, ZNF410, IL4, RFXANK, ALDH2, ASS1,
TCF21, STAT1, ABCB1, NOS2, APOM, RCBTB1, CR1, CFHR3, CRP, ANG, PLA2G10, APOA1, HP, SFI1, BDKRB2, PCSK7, CYP1A1, NUP205, SKOR1, LMX1B, CCL5, FGF23, LRP2, IGF1, FN1,
TGFB2, SCGB1A1, KLK3, SLC5A2, ANGPT2, HMGCR, WDHD1, CD27, NUP93, IFNA1, CD274, OR10A4, F2, PAX2, GLA, DMD, HDAC9, GRP, CLTC, MGP, CAV1, CLDN16, RELA, MET, DPP4,
LEP, CTNNB1, KLF15, KIR3DL1, KLKB1, AGT, FGF13, RNASE2, ABCC3, SDCCAG8, POSTN, KCNJ1, TLR4, PCSK9, PTX3, MMP9, CST3, COL4A1, HSF1, OGG1, CXCL8, SELP, SMUG1, HNF1B, HPGDS,
FBN1, ISG20, IL20, ERBB4, NT5C1A, ARG2, ITGA2B, IL4R, CLCN5, LDLR, TGFB1, SLC34A1, ZMPSTE24, ABCC2, WNT4, SMARCA4, HSPA9, CSF2, TNFRSF1A, IL2RA, AFF3, COL1A1, SMARCAL1, CREBRF, VHL,
AHSG, MEN1, CLU, RNLS, GOLGA6A, LRSAM1, CEP290, ERAL1, NUP85, AGXT, ATR, CTNS, AMBP, ENPP1, TMEM231, IL1A, NPHP3, MAPK1, MUC1, PLAU, SOD2, HDAC2, NUP42, STAT6, UCP2,
JAG1, NUP133, AVP, HSPB1, LBP, MAPKBP1, IFT54, TMEM245, TRAF6, XRCC1, CXCR2, OSGEP, CASR, PPARA, PTH1R, SELE, CCL14, ABCG8, CYP2C19, HLA-G, AHI1, CNDP1, CD28, SLC9A3, CFHR1,
INF2, SLCO1B1, DBP, F3, CD151, ADAM17, MTM1, TCF7L2, RETN, KIDINS220, FCAR, HFE, WNT7B, PTHLH, TIMP2, PRTN3, TGFA, HOGA1, IGFBP1, ATP6AP2, FNDC5, HIF1A, TTC21B, SOCS2, CFHR5,
ACE, NOS1, TNIP1, MFN1, PLCE1, ICAM1, MCTP2, KLK4, GH1, SMCP, HAVCR1, BECN1, MMP24, SELENBP1, AHR, HDAC1, HLA-A, STS, CBLIF, CCR6, CTLA4, MPO, TBC1D8B, KCNMA1, TMEM126B,
DCDC2, NR3C2, GPX1, ARID4B, BMP4, DNAJB9, BTBD8, DSTYK, TG, ENTPD1, F5, IFNA13, PPP1R2C, POMC, SELL, EDN1, CYP11B2, PSMA6, PROS1, APEX1, SHBG, CREBBP, EFNB2, WT1, SLC4A1,
NPY, PLA2G1B, GATA3, MTHFR, BGLAP, TFPI, EIF4E, TIMP1, ARSA, APOL1, CHI3L1, STAT4, APC, GUCA2B, FCGR3A, KLRK1, SCEL, SERPINE1, DGKE, NXPH1, CD36, PRDX5, NAT2, TRIM25, SMARCA2,
OPN1LW, ERFE, EPHB2, GYPA, PON1, FGB, FRMD3, VEGFA, ACACA, RREB1, TNF, SLC9C1, GIP, KIR2DS2, PSEN1, IRS1, SPP1, PAPPA, VDR, APOE, RNASE3, MICA, SOST, NPHS1, CAPG,
CCN2, ADIPOR2, ACP3, CUBN, ABO, SLC24A5, PC, FOXD3, SCT, EDNRA, KLK1, HLA-DQB2, MTRF1, GPT, ATF7IP, HSD11B1, SLC9A5, PRSS54, SGK1, SLC9A1, RAD51C, CSH1, PF4, GCG, AGTR1,
HSD11B2, COL11A2, PTH, ENHO, CAT, LCN2, APOB, CEP83, TIMP3, ZMIZ1, CHDH, CYP3A5, CCR1, MMP1, KIR2DS1, MUTYH, TINAG, ATP4A, BRCA2, CHPT1, KIR3DL2, BSND, PTPRF, TP53RK, LGALS3,
ELANE, PPIG, PARP1, ADIPOR1, CDH13, SLC22A2, PPP6R3, CFH, CD80, LPA, HSPB3, COX8A, ECE1, OLR1, MTOR, CORO7, MECP2, ELMO1, GNB3, KLRC4-KLRK1, GABPA, DDC, CLDN19, TNNI3, XPNPEP3,
TMEM67, TAP2, CD40, TNFRSF8, MFAP1, HNF4A, FBN2, ADD1, ALK, BDKRB1, TLR9, CCR4, GAD1, LMNA, IL2, GSTK1, TBC1D9, GTPBP4, RBM39, DECR1, KL, RBP4, IL17A, ZC4H2, BNC2,
GNG7, CD46, COQ8B, FLOT2, POR, DRD1, LPL, CPT1A, DZIP1L, FCGR3B, ACE2, INSRR, OPTN, RBBP4, TRPV1, AFP, EPCAM, COL4A3, ERCC8, COX5A, CYP2B6, S100A4, PAG1, SLC19A3, CD14,
CLCNKB, NLRP3, GCKR, PKD1, ZGLP1, CPT2, KTN1, PTER, FGF21, EXOSC3, UTS2, SMARCB1, BTBD9, HILPDA, FABP4, TPD52, SLC12A3, ANLN, RTN1, WIPF1, NR3C1, AGER, MSC, COL4A5, IFNG,
CD2AP, CCL2, TEAD1, PDXP, GSTM1, ARHGEF11, RAPGEF5, PLP1, TRPV2, DNASE1, SLC3A1, CHGA, PKD2, PLA2G2A, CYP2D6, LIPC, FCN1, ADAMTS13, ESPN, INS, PRKAA2, HLA-B, AQP2, APOL4, MEIS1,
MEST, S100A12, CEP164, POU2F3, IQCB1, CYP3A4, VKORC1, YWHAZ, INVS, MTFMT, C6, CPD, NRG4, KEAP1, SEMA6D, STC1, C3, CYBA, GSTM2, WDR19, NUP107, REN, EPO, IL6, LIG4,
CD200, PTGDS, TRPC6, IGFBP3, GRN, SLC17A5, LPIN1, HLA-DQA1, GUCA2A, PTGES, SPESP1, IL17RA, HAMP, CRH, TNFRSF1B, NOD2, MAMLD1, HGF, LZTFL1, CABIN1, ATN1, ACTB, HMOX1, HLA-DQB1, SLC9A6,
FANCD2, CPOX, CHP1, DHX16, PGF, CNTN3, OGA, ACAT1, GNAO1, IFT140, ETF1, MAS1, GSTP1, LAMB2, PCBP4, GC, ALMS1, MMUT, CD59, VIL1, HSPB2, SLC7A7, EGFR, CSH2, LIMK2,
SIK1, CD68, CXCL16, ID2, MOK, GALNT3, IL1B, MOCOS, PRKAB1, PRKCB, IL25, HLA-DRB1, TTR, B3GAT1, CXCL12, CD19, MAP2K5, GOT2, MMP2, IL10, PRKAA1, ADIPOQ, KIR3DS1, DKK1, UROD,
RGMA, DNAJB11, PRKD1, FOXP3, C1QL1, P2RY12, NPHP4, P2RX7, KNSTRN, S100A10, RHOV, BNIP3, BEST1, EPOR, BMS1, KNG1, MYH9, PTGER4, CCHCR1, COL4A2, CCR3, LTB, ACTN4, TLR2, SATB1,
UMOD, RARRES2, ABCG2, RBM45, NT5E, SLCO6A1, ACHE, CEBPZ, VWF, SREBF2, COL4A4, SGPL1, NOS3, WDR11, GSTT1, EHMT1, TLR3, HPSE, MGAT4C, NFKB1, EPB41L4B, SOAT2, SERPINA1, PLB1, NPHP1,
CX3CR1, SLC6A3, GLIS2, ATP12A, SLCO2B1

Gene set: Chronic Kidney Disease
Conditions in which the KIDNEYS perform below the normal level for more than three months. Chronic kidney insufficiency is classified by five stages according to the decline in GLOMERULAR FILTRATION RATE and the degree of kidney damage (as measured by the level of PROTEINURIA). The most severe form is the end-stage renal disease (CHRONIC KIDNEY FAILURE). (Kidney Foundation: Kidney Disease Outcome Quality Initiative, 2002). The end-stage of CHRONIC RENAL INSUFFICIENCY. It is characterized by the severe irreversible kidney damage (as measured by the level of PROTEINURIA) and the reduction in GLOMERULAR FILTRATION RATE to less than 15 ml per min (Kidney Foundation: Kidney Disease Outcome Quality Initiative, 2002). These patients generally require HEMODIALYSIS or KIDNEY TRANSPLANTATION. (Experimental Factor Ontology, EFO_0003884)
Link: https://www.disgenet.org/browser/0/1/0/C2316401
